# ZC3H11A (zinc finger CCCH-type containing 11A)

Organism: Homo sapiens
Source: TFLink, small- and large-scale evidence

Targets (1472):
CWC25, UTP3, C1orf159, TNRC18, MRPL30, SF3A3, COL25A1, METTL9, FBXW2, SHROOM1, B3GAT3, TSR3, TBX1, KEAP1, ATP13A2, DTWD1, TIMM9, CDK5RAP3, AURKAIP1, DNAJC25, SCN3B, DGCR2, REV1, NUP107, ZMYND8,
ADAMTSL5, TMEM98, DUS1L, IFT38, ULBP2, SSU72, CFTR, CLDN23, NUP214, GFER, EXD3, TVP23B, GIT2, ZNF768, ZKSCAN8, ATF7, TBX18, UBE2H, DDX55, KNL1, ZNF721, ZCWPW2, GNAZ, ZBTB7B, THEM4,
RO60, MIF4GD, NDUFV1, DDX18, ALKBH3, KLHL22, HES4, SYMPK, FBXW5, KICS2, CCDC69, ANKRD13D, SLC39A13, ZNF707, LAS1L, ZNF891, RRM1, BOD1L1, ADRM1, CSTF2T, CLK3, IGLV1-47, PDE2A, ZNF180, NBPF1,
NPFF, SLC24A1, MPP2, SMARCB1, ZCCHC4, SASS6, RFC2, EEFSEC, RAB36, ZFR, NDUFB3, SPATS2L, GATAD2A, OAZ1, ZC3H4, MATCAP1, EXOC2, PSEN1, THAP7, ABITRAM, NADK2, PSRC1, RRP1B, EIF4G2, NOL12,
IGF2BP3, ISY1, PTK2B, METTL5, ZNF391, RBM45, ACY3, POLE, AHCYL2, CELA1, PLA2G4C, TOMM22, DDR1, TMEM127, KANSL2, WDR45B, HDAC5, GLT8D1, CIAO1, APOE, ADAM17, RGS5, KPNB1, DDX1, FAM228B,
HM13, USP3, SLC25A51, LOC112694756, ZNF668, NOC2L, CLINT1, DYNLRB1, PRRT1, SNRNP200, FBXL19, FANCI, LIPA, BDP1, KCTD20, SETSIP, RSBN1, SMIM19, NCAPH, NSUN4, PAK1, COPS6, TPH2, MAPKAPK5, ANKS3,
NECAP2, AKAP8, MKRN3, GEMIN7, JOSD2, ZNF620, RABAC1, CNTRL, EIPR1, E2F6, SSBP2, PIGC, SNF8, VPS28, MED23, IPO4, ZBTB21, WDR36, MLST8, EIF2D, SNX18, ZBTB45, WRNIP1, VAPA, CAMTA1,
TIGD1, BCAT2, NDST2, DEXI, EXOSC6, FOS, ZSCAN25, NDUFV3, PSCA, BAHCC1, CCDC167, KRAS, CCNB3, KMT2C, VPS13D, PPP1R9B, WNT8A, MAP2K1, C4orf36, NT5C3A, PSMF1, HELQ, CRTC2, MBD6, DHX15,
DHRS13, KCNB2, MTHFD2L, LPIN3, DNAJC11, ARHGEF37, SLC20A2, NAPSA, NOL6, SLFN12, TEX38, XRCC2, RTL10, N4BP3, PIEZO1, RSRP1, NDUFS3, DENND1C, DAGLB, SNX8, RRP1, ZNF593, THOC1, USP30, CELSR2,
PPARGC1B, PIGL, SEPTIN5, TATDN3, SNRPD1, CRKL, CSRNP2, ACACA, H1-4, MAPK1, MED15, ZDHHC8, DDX51, BRAF, RBM12, BLTP2, RNF7, FASTKD1, RNF6, STK4, PCYT1A, C18orf21, ZBED5, NOC4L, SNAI3,
HMGXB3, PXMP2, MAGOH, USPL1, AP3S2, DOCK4, ATP5F1D, ZNF425, HDGF, ZNF579, TANGO2, TIGD2, PSME3, GMIP, ANTKMT, KIF18A, KMT2B, NBEAL2, SMG7, YBEY, ZNF746, DMTN, DHX8, ODR4, HAUS1,
SCAND1, GMEB2, KRR1, UBE2L6, TSEN54, PORCN, PPP1R2B, CNEP1R1, TUFM, BECN1, BRD2, HLCS, MCM3AP, LSG1, PHKA2, DNAAF8, TRAF4, YWHAG, STX18, RPL37, ARIH1, ST3GAL2, MRPL20, UNC13D, BIRC2,
SFTA2, CFAP299, ZBTB35, C11orf87, TMEM134, TMEM230, LRRC10B, GALK2, BRMS1, CCNC, BCR, RABGEF1, CCDC8, GTF3C6, COX8A, ZNF32, JUNB, VPS45, GHITM, MLLT1, C8G, GALNT11, DSTYK, IRF3, FANCC,
TMEM41A, ARF1, DHX33, RP9, CXXC1, EXOC7, GNG3, CDC16, FBXO11, LTK, RAB18, FMN2, VPS9D1, SHOC1, UBA2, TSSK3, RNF185, DDIT3, MAPK9, KAT8, SDF2L1, TIMM29, CFAP74, PSMD11, PSMD12,
HEYL, ACTL6B, ACOX3, OGT, KLHL17, COQ10A, CHD2, POLD4, RPL3L, CATSPERG, MTR, CHLSN, CDC42SE1, PRKCSH, ANAPC2, NABP2, MAMDC4, ABCA3, VPS25, SENP1, C1orf232, FAM222A, MAFA, PPP6R1, CBX5,
DCTPP1, MVK, HCFC1, RBKS, EIF3G, TRAPPC12, RSPH14, ZNF408, KTI12, BET1L, METTL3, RNF166, YDJC, SAFB, SIRT5, GEMIN4, RTEL1, ATPAF1, RIF1, TGFB1, ZMPSTE24, C16orf46, CCDC88A, MPLKIP, DGCR8,
MRPL21, TRIM10, TNPO3, IGHMBP2, CEP95, WDR31, ACER3, BEND6, RPL36, SCRIB, TIGD6, FRG1, DOK1, FBXO28, ZNF554, KLHL34, MRPL24, MLEC, ATMIN, MRFAP1L1, ZNF398, PTP4A1, NUP98, ZNF250, PDCD2,
PAAT, RSPH6A, IARS1, RFX1, SPPL2B, DXO, CTCF, TRDMT1, MAST1, CCDC38, POLG, NOM1, TPM4, GTF3C5, TMEM147, HIPK1, BSCL2, H2BC5, PRDX5, R3HCC1, DRC2, PMM1, CNOT4, INO80B-WBP1, CTU2,
PLEKHG5, NUDT3, YTHDC1, SPOCD1, MAF1, SPCS1, EME2, ERI1, SUPT5H, POLR3E, ZNF786, KMT2D, ADAT2, CDC45, CNBD2, AARS2, DCP1A, ZNF276, MKNK2, TRIM15, ACVRL1, GRPEL2, IGLV9-49, COMMD2, FAAP20,
DPP8, UBE2D3, CTNNA2, DOCK6, PRSS27, EFNA4, HNRNPD, MRPL55, FBXO34, NDUFAF1, TSLIG3B, AP2S1, MCM5, TMEM128, ZBTB26, IGLV3-32, WIPF2, CUEDC2, ACSF3, NSL1, STX4, IL7, PARP1, HNRNPAB, ETFDH,
ARL6IP4, TOMM5, RNF216, ZNF764, KRT8, NFAT5, MUC1, SMARCA4, PPP1R1C, NTHL1, RNF187, ACTB, GLI4, POLDIP2, FAM227B, PHF8, CTNNB1, MIX23, REXO4, H2AX, TM7SF2, VPS37D, DDIT4, INTS1, LPGAT1,
RAB1A, MMADHC, MEPCE, C3orf38, TDP2, PRPF38B, LRP4, SP3, LZTR1, EIF2B4, PPP1R15A, IKZF4, HECA, ANGEL1, CCDC90B, GFM2, SRSF4, AGK, NDUFA12, PSMC3IP, ILRUN, PLAC9, GCH1, HDAC8, RADIL,
RTN4R, CHTOP, ENOPH1, SLC33A2, EXOSC4, STOML2, NCBP2AS2, CLEC16A, PKN3, ZNF25, TACO1, UBXN2A, MED20, TSC22D1, IER5, OR6V1, DDX31, GPSM3, LYSMD1, HMGA1, VPS52, EI24, RGL2, SLC39A11, CPSF4,
OLFM2, NDUFAB1, TRMT13, CYREN, MPHOSPH10, TFAP4, CHMP1B, CD63, DGAT1, GNPTG, KCTD10, MRPL39, UBTF, WDTC1, CNBP, THOC6, MBTPS2, KCNH1, TUT1, RND1, DNM1, BMERB1, ITGB4, METTL6, COA3,
TMEM63A, SRF, ZNF76, PANK4, HERC3, LZIC, ADA, WDR4, TRIAP1, PTCD1, CLK1, NFKBIL1, EXD1, ARHGDIA, INVS, BSDC1, NCAPD2, EXOSC3, FAM89B, TOP3B, EIF4E2, SRRT, TRAPPC5, HYCC2, CLTB,
CCDC25, MTOR, ARPC3, SPEG, TMEM242, ST13, ETV4, PDE4A, SUPT3H, ZC3H10, PEX3, TRAPPC14, IFRD2, CEMP1, ZNF490, SLC30A1, PSMD3, MEF2B, DYNC2I1, ZNF586, CDKN2C, TOMM6, SP7, TRPC4AP, HNRNPA1,
NIFK, TRPM6, NDUFA6, TBC1D19, EP400, PRICKLE4, NDUFC2-KCTD14, LYN, TBL3, STMN3, TUBGCP3, MB, CHPF2, SNRPE, FXYD3, NFE2L2, VARS2, INTS12, MNAT1, PRDX2, CCND3, ESYT1, CCDC12, CYTH2, TM2D3,
SLC44A1, TTC1, GSTCD, STK17A, NR1H3, TMEM267, BRF2, PFKM, RAB11B, TSSC4, GEMIN5, PMPCB, TMBIM6, MBNL2, KIFC2, BMS1, CCDC57, NFKBIB, TSPAN10, SEPTIN9, PTBP2, NOSIP, NOP53, DUSP23, RAC1,
SART1, NUDT8, ASF1B, UBA52, FIMP1, TMEM187, NKAP, CACTIN, DNAJB13, FZD1, KATNB1, COMTD1, EMG1, XYLB, VPS13B, EIF1B, KDM3B, WDR24, ZFP90, IZUMO4, CASD1, ESCO1, METTL15, ATF7IP, DRAM1,
DBNL, PCF11, LURAP1, KIF15, SEC24B, VPS51, HOMER1, ABHD12, LY6G5C, TMEM259, SNAP47, TAF1C, PHACTR4, RB1CC1, IRF2BP1, ITGB2, PDE7A, HINT3, QSER1, C17orf75, RBL1, EXOSC2, AUP1, SSBP1, CCNF,
SNAPC4, MRPL40, POLR3A, SFSWAP, DNTTIP1, KIAA1143, KLF1, E2F2, ILF3, HCFC1R1, BICD2, SNX19, FASN, SDHAF1, GALNTL5, MCEE, ZNRD2, PDE6D, PYURF, PLA2G15, COA6, IFNGR2, MAP4K5, TFE3, RFXANK,
ILDR1, CPNE1, PPWD1, TBC1D13, GIPC1, SSNA1, FAM168A, ST6GAL1, SLC33A1, MCRIP2, ATP13A4, AGMAT, ANKRD40, AMBRA1, NELFB, GATC, NCKAP1L, RFC1, PEMT, PFAS, DRC12, ARHGAP1, BLOC1S5-TXNDC5, PPIL2, SCGB2A1,
NME1, GGA3, TYK2, RPP14, ARL8B, PRPF18, ZCCHC8, RPS18, CENPS, TPR, UNK, IBA57, TMEM222, SKI, MRPS31, GTF2I, AP4E1, HSPA9, ZNF609, ATP6V0C, ADPRS, CHAF1A, LIMK2, DPY19L4, VPS4A,
BHLHE40, ZNF581, SF3A2, SMIM8, ZNF165, COQ4, MAPK1IP1L, GNAI2, NDUFC2, ATP9B, SH3GL1, SNAP25, ZER1, SYCE2, POLR3D, ZNF513, CLASP1, OSGIN1, PCNP, RPS20, ASF1A, PINK1, PABPC4, PCLAF, EAF1,
BORCS8, C1orf174, LEMD2, RBSN, LRWD1, NFU1, VWA7, TMEM50B, TRIP4, MRPL16, CNTD1, GART, ACSL6, GDI2, FOXO3, HSD3B7, CPSF1, DRG2, VMA12, TRA2B, NUCB1, REPIN1, FIBCD1, YIPF3, IFT56,
DHX40, ZNF385A, ZBTB4, SEC13, PPARD, TSLIG3C, RPS17, CBX1, TMEM69, NCOA3, ZNF74, PPIA, SDE2, CORO1B, RHOT1, ELP1, AQR, SRP9, SPAG4, STMP1, TACC3, CHD1L, IL2RG, DYNC2I2, CACNB3,
ABCB10, MRPS34, CLPTM1L, PPP4R3A, ANKMY2, SRRM2, BCKDK, MRPS18C, KCTD5, ZNF621, PRRG2, RBM42, ATF7-NPFF, CDCA8, TXNRD1, PARP12, MFSD11, C2orf68, CCDC88B, RANBP3, NOP16, STX16, NUP54, FRA10AC1, MRPL49,
RTTN, NCAPG2, SLC25A16, H4C1, TRADD, PPP1R37, GNB1L, ZNF524, EIF3F, TMEM43, FAM3C, PLPBP, PPP1R15B, VPS13C, NUF2, DDAH2, ZNF646, UFD1, SLC27A5, TRMU, XPNPEP3, PSMG3, ZNF277, TARS2, RBM8A,
AKIRIN1, HTD2, PPP2R1B, FBRS, TMEM82, PIGG, APRT, MYL12A, CA11, CRBN, TTC4, RUFY2, CUL4A, EFCAB7, UBE3B, MTF2, IGF2BP2, MTFR2, CHD9, RAB40C, ACOT13, DFFB, ADNP, RSPH3, SEC22B,
PTPRU, TRUB2, SLBP, PPP1R42, SAMD10, MAPK8IP3, PPP1R21, FES, KIAA0319, SHARPIN, TBX6, RUNX1, NDUFB10, EHD2, LRCH4, MCAT, ANAPC5, MAP3K5, IPPK, CHFR, OGDH, VAV2, ELK4, FAM149B1, CNP,
NSA2, TRMT61B, RNF141, KCNC3, CDK11A, HSF2BP, EIF5B, FSCN1, PRMT3, LSM5, NIPBL, KIAA0586, IL16, IGLV3-21, SNAP29, SLX9, C6orf62, C8orf33, ATF3, RPL29, ATAD3A, MERTK, YPEL1, ANO8, YIPF2,
FCHO2, ATP6V1G2, CPNE7, RAF1, DISP3, ATP6V1G2-DDX39B, SRSF2, TMUB2, NME2, COPS4, PDZD9, TOR2A, NPAT, ESS2, NOL7, MAP4, TPGS1, CGGBP1, NRF1, MC1R, AAR2, AHCYL1, FAF1, ISG20L2, TLCD3B,
MTMR4, OXSR1, DNAJC2, CDC123, NUDT17, CDC42, TSPYL1, GP6, VHLL, STX16-NPEPL1, ZNF770, ZSCAN9, TRMT112, ZMIZ1, TIPIN, PTRHD1, DNLZ, JARID2, ZNF205, DESI2, ISG15, RAB10, AP4B1, RAC3, CD160,
BAG6, BBLN, DHTKD1, TMEM68, TRNAU1AP, KLHDC10, OR8J1, YTHDF2, BORCS6, NOXA1, OPA1, GARIN5A, CREB3L4, SPATA33, SDAD1, DONSON, COPS2, CHP1, SKIC2, SIRAL2, PDF, CNOT6, CIT, AIG1, BANP,
HPCAL1, GUK1, SEMA3B, C5orf52, C9, REX1BD, HUS1, FNDC3B, VILL, TOR1AIP1, OTUD7B, SLC27A4, CCDC106, SAXO4, TMEM101, ARVCF, KIF1B, TULP2, RBM28, PLEKHM3, CEACAM21, FBXW11, ZNF561, FBXO2, ACP2,
CYP4V2, EMC10, TOR1B, KLHL27, LASP1NB, DPH7, ZNF341, EPS15, NDUFS7, HMGXB4, SDHAF3, ALKBH4, TPD52L2, AZI2, VCL, TTC33, CENPP, ZC3H6, GTF3C3, SUGCT, FBXW7, IGLV3-19, CITED2, VARS1, PDCD6,
NYAP1, PAFAH1B2, CHCHD4, SLC29A3, SLC22A11, ENPP3, SON, EEF2K, HIRA, TP53BP2, ISLR2, RBM17, TAL1, PDS5A, TMEM201, MADCAM1, WDR11, MRPL1, TRIM55, CCNL2, FBXO22, ZNF791, ELOB, TOR1A, CSKMT,
C1QC, APOC2, CASKIN2, LIN54, SMG8, ERCC1, SLC35A3, SIRT2, ALDOA, DRC4, CFAP410, UTP4, PCID2, ANKRD39, FAU, PSMC2, BNIP1, EVA1C, ZNF280D, DNAJC25-GNG10, LRAT, CSNK1A1, AP2M1, HMGCL, GTF2H4,
GBA1, ELAVL3, RAB11FIP5, NUDT5, SRSF3, MAN2C1, SLC25A1, FBXW8, ARPC1A, LRRC37A3, RTEL1-TNFRSF6B, HMGB1, KBTBD4, ZSCAN22, INO80B, C11orf98, GLG1, ADAP2, SMARCC2, CASP2, TEFM, BBS1, PSTK, INTS5, ZC3H3,
HTR5A, PCBD2, PPIL4, CSTPP1, NMNAT1, TXNRD2, DRAP1, CIAO2A, MCM10, DPM3, EEF1AKMT4-ECE2, GAK, MORF4L1, RBM4, VPS37B, NAA10, PHF21A, EXD2, LMBR1, OTUD3, SGF29, EIF1AD, PDS5B, KLHL20, MTO1,
SLAIN2, MRPL12, IPO9, ITGB3BP, ZNF598, PI4KA, CEP104, HRH2, YWHAE, SAFB2, TIPE1, OTOP2, SUDS3, PRPF6, PPIG, TOR4A, ODAD3, CENPK, IGLV6-57, NDUFB7, ZNF461, U2AF2, SPAG8, ARID2, GGCX,
MTERF4, RRP15, MITD1, ZNF526, TCF12, PRKAB2, IQCC, REPS1, ENAH, MRPL58, KNTC1, FEM1A, RCOR3, ZNF487, NANOGNB, SPMIP10, BPTF, RNF168, C6orf141, TRPT1, SRFBP1, ARMH3, EID2B, EPC1, TRMT44,
FRS3, BANF1, TDRD7, ZDHHC4, IGLV2-33, SF3B6, GTPBP3, MT2A, JSRP1, SAE1, PHF13, IGLV3-10, PLEKHG4, XTBD1, TRMT2A, FASTK, HEMK1, TXN2, NPDC1, POLR3B, NOL8, GNL3L, SOS1, MT1X, COMMD1,
FEM1B, MRPL3, SDC4, KIF22, NOXO1, C11orf68, PHB2, USB1, ERLIN2, RBBP5, ABLIM3, USH1G, GDPD5, JMJD4, SSBP4, MTG1, G6PC3, THSD8, PIGY, TAP2, HS1BP3, EDC4, TMEM87B, SNX11, SLC39A3,
RORA, VASP, DTX2, SLC37A3, SIX5, ARHGEF19, NCBP2, DPM2, RAB38, GPR137, CTDSPL2, CXCR6, STXBP3, AURKB, C12orf76, SUPT7L, ESPN, ATG5, GDF15, B4GALT7, CYP11B2, BRPF1, NPAS1, KMT2E, ANKRD23,
YJU2, TUBB4B, SH2B1, DIAPH1, UBIAD1, EMC4, PTK6, NR1H2, UQCC6, GOLGA3, DYNC1LI2, PRAME, DNAJC24, TTC21B, ZNF675, AIRIM, CHMP1A, BLOC1S5, PRP4K, SPAST, DEK, IFTAP, CBFB, CHMP2A, ADARB1,
UBE2Z, PARL, MTMR9, INTS14, NPLOC4, AKAP9, TNFRSF10B, ZNF580, PPM1F, COMT, RERE, GXYLT2, RPS7, FAM78A, MARK4, MAZ, ATAD2B, INO80C, PXT1, MKRN2, COPS7B, JRK, NFE2, SNX17, C3orf86P,
YEATS2, ST7L, JHY, GP1BB, CYB561D1, HEBP2, DMAP1, MED18, NLE1, PLK3, SPATA20, API5, AP1S3, RHOT2, DUS2, TMEM179B, ZNF26, SAR1B, ZNF185, ASIC1, POLR1G, ZNHIT2, DST, UFSP1, ZC3HC1,
CCAR2, SELENOH, CCDC97, HSPA5, COPS3, NME3, HNRNPLL, PGAP2, KDM1A, MTFMT, SAMD4B, HNF4A, OR7A17, CCS, ZSCAN12, CSNK1G2, UBR4, DNM2, KLHL18, LOXL3, DDX5, FCGRT
